interleukin-20 receptor complex
Bos taurus, Gene Ontology annotations

A protein complex composed of an alpha and a beta receptor subunit and an interleukin ligand. In human, Interleukin-19, -20 and -24 bind IL20RA/IL20RB receptor subunits and Interleukin-20 and -24 bind IL22RA1/IL20RB receptor subunits.

Identifier: GO:0030876
Synonyms: IL-20 receptor complex
Parent terms: is a plasma membrane signaling receptor complex
Aspect: cellular component
Evidence codes: IEA electronic annotation

Genes annotated directly (3):
- IL22RA1 (interleukin 22 receptor subunit alpha 1): part of, IEA
- IL20RB (interleukin 20 receptor subunit beta): part of, IEA
- IL20 (interleukin 20): part of, IEA
